# microtubule end (GO:1990752)

Organism: Danio rerio
Source: FishEnrichr library GO Cellular Component 2018
Set type: genes annotated to a Gene Ontology cellular component

Genes (12):
camsap1a, camsap1b, camsap2a, camsap2b, camsap3, ckap5, mapre1a, mapre1b, mapre2, mapre3a, mapre3b, nin
